# PD233213

Organism: Homo sapiens
Source: Probes & Drugs

Targets (7):
- AMPC: biochemical pActivity 4.3
- CYP1A2 (cytochrome P450 family 1 subfamily A member 2): biochemical pActivity 5.6
- CYP2C19 (cytochrome P450 family 2 subfamily C member 19): biochemical pActivity 6.35
- CYP2C9 (cytochrome P450 family 2 subfamily C member 9): biochemical pActivity 5.9
- FTL (ferritin light chain): biochemical pActivity 4.45
- NPSR1 (neuropeptide S receptor 1): biochemical pActivity 5.0
- SMN1 (survival of motor neuron 1, telomeric): biochemical pActivity 6.25
